Organism: Mus musculus
Source: Gene Ontology annotations
Aspect: biological process
Evidence codes: IEA electronic annotation; IMP mutant phenotype; ISO sequence orthology

Genes annotated directly (3):
- Paqr3 (progestin and adipoQ receptor family member III): involved in, IEA; ISO
- Spring1 (SREBF pathway regulator in golgi 1): involved in, IMP PMID:32111832; IEA; ISO
- Zbtb7b (zinc finger and BTB domain containing 7B): involved in, IMP PMID:29420538

GO term: positive regulation of SREBP signaling pathway
Any process that activates or increases the frequency, rate or extent of the SREBP signaling pathway.
Identifier: GO:2000640
Synonyms: positive regulation of SREBP-mediated signaling pathway; positive regulation of SREBP-mediated signalling pathway
Parent terms: is a positive regulation of intracellular signal transduction; is a regulation of SREBP signaling pathway
Regulates: positively regulates SREBP signaling pathway
